Relations of Homo sapiens TM2D3 in curated interaction databases, through Pathway Commons

TM2D3 interacts with ADAM9 (BioGRID) [PMID 33961781]; ARSG (BioGRID) [PMID 33961781]; ATF2 (BIND) [PMID 15546613]; B3GNT2 (BioGRID) [PMID 33961781]; BTNL8 (IntAct/BioGRID) [PMID 26186194, 28514442]; C1QL4 (BioGRID) [PMID 33961781]; CANX (BioGRID) [PMID 35271311]; CAV3 (IntAct/BioGRID) [PMID 28514442]; CD3E (IntAct/BioGRID) [PMID 26186194, 28514442]; CERCAM (BioGRID) [PMID 33961781]; CHRD (BioGRID) [PMID 33961781]; CLPTM1 (BioGRID) [PMID 33961781]; CLSTN1 (BioGRID) [PMID 26186194, 33961781]; COMMD6 (IntAct/BioGRID) [PMID 28514442]; CREB1 (BIND) [PMID 15688015]; CSPG4 (BioGRID) [PMID 33961781]; DCAKD (BioGRID) [PMID 33961781]; DDX39A (IntAct/BioGRID) [PMID 26186194, 28514442]; E2F1 (BIND) [PMID 11799066, 11799067]; E2F4 (BIND) [PMID 11799066, 11799067, 15525513, 15782160]; EDEM3 (BioGRID) [PMID 33961781]; ERMP1 (BioGRID) [PMID 33961781]; ERRFI1 (BioGRID) [PMID 20351267]; FBXO2 (BioGRID) [PMID 33961781]; FGFR3 (BioGRID) [PMID 33961781].
TM2D3 interacts with FGFR4 (BioGRID) [PMID 33961781]; FSTL1 (IntAct/BioGRID) [PMID 28514442]; GPX8 (BioGRID) [PMID 33961781]; HS6ST2 (BioGRID) [PMID 33961781]; HSPA13 (BioGRID) [PMID 33961781]; ICAM5 (BioGRID) [PMID 33961781]; IGFL3 (BioGRID) [PMID 33961781]; IL13RA2 (IntAct/BioGRID) [PMID 28514442]; IL9R (IntAct/BioGRID) [PMID 26186194, 28514442]; JUN (BIND) [PMID 15546613, 15688015]; JUND (BIND) [PMID 15688015]; KPRP (BioGRID) [PMID 33961781]; KREMEN2 (BioGRID) [PMID 33961781]; LCOR (IntAct) [PMID 35914814]; LDAF1 (BioGRID) [PMID 33961781]; LDHC (BioGRID) [PMID 33961781]; LRRC8B (IntAct/BioGRID) [PMID 28514442, 33961781]; LRRC8E (BioGRID) [PMID 33961781]; MAN2B2 (BioGRID) [PMID 33961781]; MBOAT7 (BioGRID) [PMID 33961781]; METRNL (BioGRID) [PMID 33961781]; MTFP1 (IntAct/BioGRID) [PMID 26186194, 28514442]; MTNAP1 (IntAct/BioGRID) [PMID 26186194, 28514442]; NOMO1 (BioGRID) [PMID 33961781]; NPTX1 (IntAct/BioGRID) [PMID 28514442].
TM2D3 interacts with NR2F2 (IntAct/BioGRID) [PMID 26186194, 28514442]; NRG1 (IntAct/BioGRID) [PMID 26186194, 28514442]; OAF (IntAct/BioGRID) [PMID 26186194, 28514442, 33961781]; OLFM2 (BioGRID) [PMID 33961781]; OXSR1 (BioGRID) [PMID 33961781]; P4HTM (BioGRID) [PMID 33961781]; PAXIP1 (BioGRID) [PMID 22990118]; POLR2A (BIND) [PMID 15899964]; PON2 (BioGRID) [PMID 33961781]; POTEE (BioGRID) [PMID 33961781]; PTH2R (BioGRID) [PMID 33961781]; RBL2 (BIND) [PMID 15525513]; SEC11A (BioGRID) [PMID 33961781]; SEL1L3 (BioGRID) [PMID 33961781]; SEMG1 (BioGRID) [PMID 33961781]; SEMG2 (BioGRID) [PMID 33961781]; SLC1A5 (IntAct/BioGRID) [PMID 28514442]; SLC2A12 (IntAct/BioGRID) [PMID 28514442]; SPACA1 (IntAct/BioGRID) [PMID 26186194, 28514442]; SPCS1 (IntAct/BioGRID) [PMID 26186194, 28514442]; SPCS2 (IntAct/BioGRID) [PMID 26186194, 28514442, 33961781]; SPINT1 (BioGRID) [PMID 33961781]; SUN2 (BioGRID) [PMID 33961781]; TAF1 (BIND) [PMID 15899964, 15988478]; TGOLN2 (BioGRID) [PMID 35696571].
TM2D3 interacts with TM2D1 (BioGRID) [PMID 33961781]; TM2D2 (IntAct/BioGRID) [PMID 28514442, 33961781]; TMEM128 (IntAct/BioGRID) [PMID 28514442, 33961781]; TMEM67 (BioGRID) [PMID 33961781]; TMEM9 (BioGRID) [PMID 33961781]; TMPRSS11E (BioGRID) [PMID 33961781]; TNF (IntAct/BioGRID) [PMID 26186194, 28514442]; TOR1AIP2 (IntAct/BioGRID) [PMID 28514442]; TOR3A (BioGRID) [PMID 33961781]; TSPAN17 (IntAct/BioGRID) [PMID 26186194, 28514442, 33961781]; TTC13 (BioGRID) [PMID 33961781]; TTC17 (BioGRID) [PMID 33961781]; TUBB1 (BioGRID) [PMID 33961781]; TUBB8 (BioGRID) [PMID 33961781]; TXNDC12 (IntAct/BioGRID) [PMID 28514442, 33961781]; UXS1 (BioGRID) [PMID 33961781].